MP_INCREASED_URINE_MICROALBUMIN_LEVEL
Mus musculus, MSigDB 2026.2.Mm, Mammalian Phenotype Ontology

greater than the normal amount of microalbumin in the urine

Exact source: MP:0002959

Members (22):
Actn4, Adck5, Agpat1, Bbs10, Ccdc78, Col4a1, Cyp2c23, Gramd1c, Gstk1, Klk14, Lcn2, Mafb, Mas1, Nek7, Poc1a, Rtn3, Scamp5, Stk36, Syce1, Tpcn1, Vezt, Vsig4
